# Antiphospholipid syndrome

Organism: Homo sapiens
Source: Enrichr library Rare Diseases GeneRIF ARCHS4 Predictions
Set type: genes associated with a disease
Resource: https://www.ncbi.nlm.nih.gov/gene/about-generif

Genes (200):
ACSL1, ADA2, ADGRE2, ALB, ALOX5, AMPD3, ANXA11, AOAH, AP5B1, APOBR, APOC4-APOC2, AQP9, ARAP1, ARHGAP27, ARHGAP31, ARPC1B, ARRB2, ASGR2, BCL3, C1QC, C1RL, C2, C3, C3AR1, C4A,
C5AR1, C8A, C8B, CASP4, CCR1, CCR5, CD14, CD163, CD302, CD4, CD53, CD68, CD86, CEBPB, CFB, CHST15, CREG1, CSF1R, CTDSP1, CTSA, CTSH, CTSS, CTSZ, CXCL16, CYBB,
CYP27A1, CYTH1, CYTH4, DOCK2, EFHD2, EHBP1L1, EHD1, ELF4, EMILIN2, FCER1G, FCGR2C, FCGRT, FERMT3, FGL1, FGR, FMNL1, FOSL2, FURIN, GAA, GBP2, GK, GMIP, GNAI2, GPSM3, GRN,
H6PD, HCK, HCLS1, HK3, HLA-A, HLA-B, HLA-DRB1, HLA-E, ICAM1, IFI30, IFNGR2, IGF2R, IL10RA, IL13RA1, IL17RA, IL4R, IL6R, ISY1-RAB43, ITGAX, ITIH1, ITIH3, ITIH4, KHNYN, LAMP1, LAPTM5,
LCP1, LGALS9, LILRB1, LILRB2, LILRB3, LILRB4, LITAF, LRG1, LRP10, LYN, MAN2B1, MAPKAPK2, MAT1A, MGAT1, MOB3C, MPEG1, MS4A7, MVP, MYO9B, NADK, NCF2, NCKAP1L, NFKB2, NINJ1, NOD2,
NPL, NUCB1, OGFR, ORM2, OSCAR, PAH, PARP10, PARP14, PIK3AP1, PIK3R5, PILRA, PLAUR, PLEKHO1, PLEKHO2, PPP1R18, PRKCD, PSAP, PTAFR, PTPN6, PTPRE, PTPRJ, RAPGEF1, RELB, RHOG, RIN3,
RNF19B, RPS6KA1, RXRA, SAMHD1, SBNO2, SERPINA1, SIGLEC1, SIGLEC9, SIRPA, SLC15A3, SLC43A2, SPI1, SQOR, STAB1, STAT6, STK40, STX11, STXBP2, TAP1, TBC1D2B, TBXAS1, TCIRG1, TEP1, TGFB1, TGFBR2,
TGOLN2, THEMIS2, TICAM1, TLN1, TLR2, TLR4, TLR8, TMBIM1, TMEM127, TNFAIP2, TNFRSF14, TNFRSF1A, TNFRSF1B, TNFSF13, TNIP1, TOM1, TPP1, TRIM25, TYMP, TYROBP, UNC93B1, VASP, VNN1, WIPF1, ZC3H12A
